# roof of mouth development

Organism: Homo sapiens
Source: miEAA, miRPathDB GO Biological process mature

microRNAs (29):
- hsa-miR-29b-3p
- hsa-miR-199a-5p
- hsa-miR-8089
- hsa-miR-206
- hsa-miR-4700-5p
- hsa-miR-34c-5p
- hsa-miR-128-3p
- hsa-miR-449a
- hsa-miR-205-5p
- hsa-miR-204-5p
- hsa-miR-452-5p
- hsa-miR-21-5p
- hsa-miR-624-3p
- hsa-miR-203a-3p
- hsa-miR-181a-5p
- hsa-miR-300
- hsa-miR-101-3p
- hsa-miR-4667-5p
- hsa-miR-218-5p
- hsa-miR-145-5p
- hsa-miR-214-3p
- hsa-miR-146a-5p
- hsa-miR-22-3p
- hsa-miR-630
- hsa-miR-196b-5p
- hsa-miR-9-5p
- hsa-miR-221-3p
- hsa-miR-27a-3p
- hsa-miR-128-1-5p
